reticulophagy
Homo sapiens, Harmonizome dataset GO Biological Process Annotations 2023

Link: http://amigo.geneontology.org/amigo/term/GO_0061709
Set type: biological process
Association: gene-biological process associations from curated gene annotations
Measurement: association by literature curation

Genes (17):
- ULK1 (unc-51 like autophagy activating kinase 1)
- STING1 (stimulator of interferon response cGAMP interactor 1)
- ULK2 (unc-51 like autophagy activating kinase 2)
- SNX33 (sorting nexin 33)
- ATG2B (autophagy related 2B)
- UFL1 (UFM1 specific ligase 1)
- UFC1 (ubiquitin-fold modifier conjugating enzyme 1)
- DDRGK1 (DDRGK domain containing 1)
- UFM1 (ubiquitin fold modifier 1)
- RETREG1 (reticulophagy regulator 1)
- UBA5 (ubiquitin like modifier activating enzyme 5)
- SNX7 (sorting nexin 7)
- RB1CC1 (RB1 inducible coiled-coil 1)
- TEX264 (testis expressed 264, ER-phagy receptor)
- ULK3 (unc-51 like kinase 3)
- ATG2A (autophagy related 2A)
- RETREG3 (reticulophagy regulator family member 3)
